Organism: Homo sapiens
Source: Harmonizome dataset InterPro Predicted Protein Domain Annotations
Set type: protein domain
Association: protein-protein domain associations by sequence similarity to domain signatures
Measurement: association by computational motif search

Genes (127):
AGR2 AGR3 C5orf63 CASQ1 CASQ2 CLIC1 CLIC2 CLIC3 CLIC4 CLIC5 CLIC6 DIO1 DIO2 DIO3 DNAJC10 DNAJC16 EEF1G ERP27 ERP29 ERP44 FAF1 FAF2 FAXC GDAP1 GDAP1L1
GLRX GLRX2 GLRX3 GLRX5 GPX1 GPX2 GPX3 GPX4 GPX5 GPX6 GPX7 GPX8 GRXCR1 GSTA1 GSTA2 GSTA3 GSTA4 GSTA5 GSTK1 GSTM1 GSTM2 GSTM3 GSTM4 GSTM5 GSTO1
GSTO2 GSTP1 GSTT1 GSTT2 GSTT2B GSTZ1 HPGDS MAGT1 MIEN1 MRPL43 MRPS25 NDUFA2 NDUFV2 NHLRC2 NME8 NME9 NXN NXNL1 NXNL2 P4HB PDC PDCL PDCL2 PDCL3 PDIA2
PDIA3 PDIA4 PDIA5 PDIA6 PDILT PRDX1 PRDX2 PRDX3 PRDX4 PRDX5 PRDX6 PRXL2B PRXL2C PTGES2 QSOX1 QSOX2 SCO1 SCO2 SELENOF SELENOH SELENOM SELENOT SELENOV SELENOW SH3BGR
SH3BGRL SH3BGRL2 SH3BGRL3 SPATA20 TMX1 TMX2 TMX3 TMX4 TUSC3 TXN TXN2 TXNDC11 TXNDC12 TXNDC15 TXNDC16 TXNDC17 TXNDC2 TXNDC5 TXNDC8 TXNDC9 TXNL1 TXNL4A TXNL4B TXNRD1 TXNRD3
UBXN4 UBXN7

Gene set: Thioredoxin-like fold
Link: https://www.ebi.ac.uk/interpro/entry/IPR012336
